Organism: Homo sapiens
Source: Harmonizome dataset Reactome Pathways 2014
Set type: pathway

Genes (42):
- NELFE (negative elongation factor complex member E)
- POLR2A (RNA polymerase II subunit A)
- MNAT1 (MNAT1 component of CDK activating kinase)
- POLR2D (RNA polymerase II subunit D)
- GTF2H1 (general transcription factor IIH subunit 1)
- ELOA (elongin A)
- POLR2G (RNA polymerase II subunit G)
- NCBP1 (nuclear cap binding protein subunit 1)
- POLR2K (RNA polymerase II, I and III subunit K)
- CTDP1 (CTD phosphatase 1)
- POLR2I (RNA polymerase II subunit I)
- CDK9 (cyclin dependent kinase 9)
- NCBP2 (nuclear cap binding protein subunit 2)
- ELOB (elongin B)
- SUPT16H (SPT16 homolog, facilitates chromatin remodeling subunit)
- POLR2L (RNA polymerase II, I and III subunit L)
- GTF2F2 (general transcription factor IIF subunit 2)
- NELFCD (negative elongation factor complex member C/D)
- TAT (tyrosine aminotransferase)
- NELFA (negative elongation factor complex member A)
- POLR2E (RNA polymerase II, I and III subunit E)
- ERCC3 (ERCC excision repair 3, TFIIH core complex helicase subunit)
- TCEA1 (transcription elongation factor A1)
- POLR2B (RNA polymerase II subunit B)
- CDK7 (cyclin dependent kinase 7)
- ELL (elongation factor for RNA polymerase II)
- POLR2H (RNA polymerase II, I and III subunit H)
- GTF2H3 (general transcription factor IIH subunit 3)
- CCNT1 (cyclin T1)
- SUPT5H (SPT5 homolog, DSIF elongation factor subunit)
- CCNH (cyclin H)
- SSRP1 (structure specific recognition protein 1)
- GTF2F1 (general transcription factor IIF subunit 1)
- POLR2C (RNA polymerase II subunit C)
- NELFB (negative elongation factor complex member B)
- POLR2J (RNA polymerase II subunit J)
- ERCC2 (ERCC excision repair 2, TFIIH core complex helicase subunit)
- POLR2F (RNA polymerase II, I and III subunit F)
- GTF2H4 (general transcription factor IIH subunit 4)
- SUPT4H1 (SPT4 homolog, DSIF elongation factor subunit)
- GTF2H2 (general transcription factor IIH subunit 2)
- ELOC (elongin C)

Gene list: Tat-mediated elongation of the HIV-1 transcript
Link: http://www.reactome.org/PathwayBrowser/#/R-HSA-167246
